GO term: negative regulation of pentose-phosphate shunt
Species: Mus musculus
Database: Gene Ontology annotations
Description: Any process that stops, prevents or reduces the frequency, rate or extent of pentose-phosphate shunt.
Identifier: GO:1905856
Parent terms: is a regulation of pentose-phosphate shunt; is a negative regulation of purine nucleotide metabolic process
Regulates: negatively regulates pentose-phosphate shunt
Aspect: biological process
Evidence codes: IEA electronic annotation; ISO sequence orthology

Genes annotated directly (2):
- Aldob (aldolase B, fructose-bisphosphate): involved in, IEA; ISO
- Trp53 (transformation related protein 53): involved in, IEA; ISO
